CYP4F8
Homo sapiens, Harmonizome dataset Pathway Commons Protein-Protein Interactions

cytochrome P450, family 4, subfamily F, polypeptide 8. This gene, CYP4F8, encodes a member of the cytochrome P450 superfamily of enzymes. The cytochrome P450 proteins are monooxygenases which catalyze many reactions involved in drug metabolism and synthesis of cholesterol, steroids and other lipids. This protein localizes to the endoplasmic reticulum and functions as a 19-hydroxylase of prostaglandins in seminal vesicles. This gene is part of a cluster of cytochrome P450 genes on chromosome 19. Another member of this family, CYP4F3, is approximately 18 kb away. [provided by RefSeq, Jul 2008] (NCBI Entrez Gene Database, 11283)

Link: http://www.ncbi.nlm.nih.gov/gene/11283
Set type: interacting protein
Association: protein-protein associations from low-throughput or high-throughput protein-protein interaction data
Measurement: association by data aggregation

Genes (1):
- DBNL (drebrin like)
